PMC4149353-pone.0102909.s009.xlsx-Cortex PD UP-Symbol
Homo sapiens, Enrichr library Rummagene signatures

Study: PMC4149353
Set type: gene sets mined from supplementary tables of open-access papers
Resource: https://rummagene.com/

Labelled up (381):
BIN1, PSMA2, UBA1, ATP2B3, ATP2B4, FGB, NDUFA6, ANXA7, MAP1LC3B, DLAT, LMNB2, FABP5P3, CAP1, PDCD6IP, UBE2N, NME2, GPD2, IARS2, CMPK1, RAB3A, ATOX1, TUBB4B, SH3GL3, TUBB2A, CHP1,
NIPSNAP1, SLC6A17, AHCY, TMEM254, HSPA5, TPI1, EPHA10, NPHS1, SYNJ1, PARK7, GMFB, TRIM66, HDHD2, DPYSL3, ANXA5, ARF3, HSPD1, PADI2, PPP1CB, NSF, NAP1L4, ATP6V1B2, KLC1, CCT3, GLUD2,
NDRG4, EEF1G, MACF1, ENO1, GSN, SELENBP1, CC2D1B, RAC1, SYNGR3, ATP2B1, MCF2, HSP90AA1, ADH5, BCAP29, NME2P1, ALDH6A1, DLD, DMPK, ANXA6, PHGDH, GRHPR, EPB41L3, ACTBL2, PPP2CB, SULT4A1,
TLN1, GRIA2, STXBP1, LHPP, NME1-NME2, CYP4F22, UMODL1, HSPA1B, ECHS1, H3C13, HMCN1, AP2B1, CDC37, DSP, LGALS1, CCT8, IAH1, ATP6V1C1, PRDX6, BGN, DDAH1, PDXP, MTPN, ADD1, YWHAB,
CNRIP1, PFKM, COTL1, UQCRC2, EHD3, DNAH8, DNM1L, ENOPH1, LMNA, GNAI1, ACTR1A, TNR, SPTBN2, COXFA4, UQCRFS1P1, SLC25A22, UBE2NL, PCMT1, HIBADH, FH, TUBA1B, YWHAQ, NDUFA13, NME1, CEP170B,
GEN1, DBN1, GPD1L, ATP5F1A, PEDS1, NIPSNAP2, TUBB3, ATP1A3, GLUD1, DYNLL1, ARPC4, QDPR, PGM1, PAFAH1B2, ARHGDIA, ALDOC, SH3BGRL2, SLC17A7, YWHAH, H3C15, GPI, ATP1A2, PMP2, HSP90AB3P, ATP6V0A1,
ATP5PO, UQCRC1, RAP1GDS1, PPP3CA, ATP2B2, LAMP2, SYN2, ALDH7A1, CFL1, HSPB1, ETFB, GDI1, PSMB1, CCT5, CALR, HNRNPK, ATP6V1A, NPEPPS, CA2, CKB, GHITM, LRRK2, PRDX5, CBR3, CSRP1,
PPP2R1A, PPP3CB, PURA, PLEC, PDIA6, SCRN1, CDC42, NAPB, IPO5, ZNF267, TOMM70, RAB7A, IDH2, RPLP0P6, NDUFS3, ATP6V1D, MDH2, NAP1L1, HSPA9, HSPH1, TALDO1, DTD1, IGSF8, IDH3A, AK1,
EIF4A2, EEF1A2, MAP1LC3B2, SLC4A4, RAB2A, ACO2, RPL12, CABIN1, NDUFS5, LRFN3, SIRT2, AK3, SPTBN1, PEBP1, ALDOA, GSTP1, EEF2, SFXN1, PGM2L1, ETFA, ATP5F1C, FSCN1, HINT1, ALDH4A1, RHOA,
IMMT, FGG, ACTN4, OPA1, AARS1, KPNB1, KLHL9, MDH1, UQCRFS1, YWHAZ, ACTG1, NAPA, PPP2R5A, PGAM4, TPM1, YWHAE, RAB17, PAK1, ACTN1, GNAQ, VCP, GNAO1, RAB1A, ATP2A2, MCAM,
SH3BGRL3, CNDP2, TPP1, PSAT1, CAST, HSP90AA4P, NDUFV2, PPIA, GYG1, UCHL1, RELN, RAN, DDB1, ATP5F1B, NDUFB10, NCAN, GFAP, AGT, SDHB, ABAT, VAT1L, COX7B, H2AC8, TF, FCHSD1,
CRABP1, NDUFS2, FBXO2, EPB41L2, RAB3C, NECTIN1, GAPDH, HSPA4, VAPB, CLTC, NCDN, GNAI2, HSPA8, HK1, GSTM4, SLC9B1, HSP90AB1, SLC25A11, TUBB4A, GNB1, ALDH2, ADD2, CYC1, NDUFA12, LGALSL,
LDHA, DYNC1H1, HSPA1L, NDUFV1, FABP5, RAP2A, CRYBG3, OXR1, NFASC, STARD9, KALRN, H2AC4, ATP1A1, ATP6V1H, TTYH1, AP2A2, DPYSL4, PRXL2A, PGD, CTNNA2, CAPZA2, CBR1, PGK1, GDI2, CCT2,
GLOD4, POLR3B, PFN1, PEDS1-UBE2V1, PDHA1, CRMP1, PDIA3, SPDYA, ESD, RAB5B, DCTN1, RPLP0, RAB11A, AP2A1, ACTR2, RTN1, CYB5R3, CAND1, SLC25A12, PRKAR2B, IDH3B, PDHB, CAMK2A, DST, YWHAG,
NDUFS1, RICTOR, MC1R, GNPDA2, PPP1R7, SRI, SLC3A2, ACTC1, PAFAH1B3, PGAM1, CFL2, PPIF, H3C14, HARS2, MAPK1, COX5B, GPX1, STIP1, NDRG1, DNM1, TMOD2, SDHA, DPYSL2, SLC25A3, CS,
PYGB, TTLL3, CYRIB, RPS14, EZR, PKM
